Organism: Homo sapiens
Source: Enrichr library Virus-Host PPI P-HIPSTer 2020
Set type: human proteins that interact, or are predicted to interact, with a virus or viral protein
Resource: http://phipster.org/

Genes (54):
APP, ATM, CD101, CD200R1L, CD244, CD274, CD4, CD8A, CD8B, CTLA4, DIABLO, ESR1, FN1, GPA33, GRB2, HAPLN1, HAPLN2, IGSF3, IGSF6, IGSF8, IGSF9, JAM3, JAML, LILRB1, MPZL1,
MXRA8, NPM1, NPTN, PDCD1, PILRB, Q6P2N6, SCN1B, SCN3B, SFN, SIRPA, SIRPB1, SIRPB2, SRC, STAT1, STAT3, STMN4, STX2, THY1, TRGV3, VARS1, VCAM1, VPREB3, VSTM2B, YWHAB, YWHAE,
YWHAG, YWHAH, YWHAQ, YWHAZ

Gene list: Influenza A virus (A/Korea/426/1968(H2N2)) HA1 (gene: HA)
